Organism: Homo sapiens
Source: miEAA, MNDR precursor

microRNAs (5):
- hsa-mir-17
- hsa-mir-30a
- hsa-mir-19a
- hsa-mir-30d
- hsa-mir-18a

microRNA set: Anaplastic thyroid cancer
